Organism: Schizosaccharomyces pombe
Source: PomBase single-locus phenotype annotations

Genes whose perturbation gives this phenotype (4):
- arp8 (Ino80 complex subunit Arp8): arp8delta (deletion, cell growth assay) PMID:19933844
- iec1 (Ino80 complex subunit Iec1): iec1delta (deletion, cell growth assay) PMID:19933844
- ies2 (Ino80 complex subunit Ies2): ies2delta (deletion, cell growth assay) PMID:19933844
- ies6 (Ino80 complex subunit Les6): ies6delta (deletion, cell growth assay) PMID:19933844

Phenotype: abnormal regulation of adenine biosynthetic process
A regulation phenotype observed in the vegetative growth phase of the life cycle in which regulation of an adenine biosynthetic process is abnormal.
Identifier: FYPO:0006201
Synonyms: abnormal regulation of adenine anabolism; abnormal regulation of adenine biosynthesis; abnormal regulation of adenine biosynthetic process during vegetative growth; abnormal regulation of adenine formation; abnormal regulation of adenine synthesis
Parent terms: is a regulation phenotype during vegetative growth; is a abnormal cellular process during vegetative growth
